# larval salivary gland morphogenesis

Organism: Drosophila melanogaster
Source: Gene Ontology annotations
Aspect: biological process
Evidence codes: IMP mutant phenotype

The process, occurring in the larva, by which the anatomical structures of the salivary gland are generated and organized.

Genes annotated directly (11):
- btsz (bitesize): involved in, IMP PMID:19064711
- trn (tartan): involved in, IMP PMID:19064711
- deltaCOP (Coat Protein (coatomer) delta): involved in, IMP PMID:18398480
- AdamTS-A (ADAM metallopeptidase with thrombospondin type 1 motif A): involved in, IMP PMID:23536567
- gammaCOP (Coat Protein (coatomer) gamma): involved in, IMP PMID:18398480
- rho (rhomboid): involved in, IMP PMID:19064711
- chic (chickadee): involved in, IMP PMID:19064711
- caps (capricious): involved in, IMP PMID:19064711
- Ser (Serrate): involved in, IMP PMID:12798300
- egl (egalitarian): involved in, IMP PMID:19064711
- BthD (BthD selenoprotein): involved in, IMP PMID:14612395

Identifier: GO:0007436
Parent terms: is a salivary gland morphogenesis; is a post-embryonic animal morphogenesis; part of instar larval development
